Organism: Homo sapiens
Source: Enrichr library Rummagene kinases
Set type: gene sets mined from supplementary tables of open-access papers
Resource: https://rummagene.com/

Genes (49):
MRPL15 XPO4 DLL3 CENATAC MANSC1 TSPAN8 SLC20A1 SH3BP4 FAM167A RERG GHDC ZNF205 PLOD3 RSRC1 KLHL21 MYO1C PCGF2 TMC6 NTPCR FAM169A ZFAT TRNP1 C1QBP KDM4B SLC43A1
HSD17B6 HCN1 PRDM11 ERBB2 PPIL1 SQLE NEIL3 GTF2F1 SRP54 CYBA RAP1A SH3GL1 PNRC1 MED20 CANT1 GDAP1 ZNF316 LRRC34 SPG7 RHBDF2 ZZZ3 TIA1 NKIRAS2 GPR137C

Set: PMC9691391-7945884.f3.pdf-60-ENSG00000163050 COQ8A
Study: PMC9691391
